Organism: Homo sapiens
Source: Enrichr library Rare Diseases AutoRIF ARCHS4 Predictions
Set type: genes associated with a disease
Resource: https://amp.pharm.mssm.edu/geneshot/

Genes (200):
APOC1, RBP4, RARRES2, SARDH, FGG, CPB2, RRBP1, SERPINF2, MAT1A, PLXND1, F12, MLXIPL, ZC3H7B, SLC12A4, PLG, SERPINF1, APOF, COL18A1, PC, CYP2D6, HRG, HPX, MTARC2, ABCG8, C8A,
FGB, SERPINA11, INHBC, UGT1A3, PIPOX, ASGR2, LAMC1, ACOT12, F13B, KNG1, SERPINC1, CFHR2, PAH, SHMT1, APOC3, CD81, HSD17B6, ORM2, AKR1C4, UROC1, PGLYRP2, SERPINA4, PROC, ATRN, HGFAC,
CFHR4, SDS, MASP2, CYP4A11, FKBP10, IGFALS, ORM1, F11, SLC10A1, ITIH1, GLYCTK, BHMT, C9, C4BPA, C6, TTYH3, C1RL, NUCB1, AFM, SLC38A10, BAAT, GNMT, ACOX2, ADAMTS7, PLGLB2,
HGD, CYP2C8, ACSM2A, MST1, SLC39A14, ADH1A, ANGPTL3, FCN2, SLC2A2, PON1, C4A, TDO2, CYP2C9, F2, TMPRSS6, ALB, AOX1, SLCO1B1, SLC22A7, OIT3, SEC16B, GATM, APOC2, SLC25A47, LAMB2,
MST1P2, CFHR5, MBL2, ABCB4, AGXT2, AMDHD1, SH3PXD2B, CFH, EPHX1, UGT2B4, AGXT, SERPINA1, HAO2, ABCG5, SLC38A3, MRC2, SELENON, SAA4, BHMT2, C1S, APOC4-APOC2, CFB, UGT1A4, SERPINH1, ACSM5,
POR, GLYAT, PXDC1, NDST1, G6PC1, RP5-966M1.6, AGT, C4B, FGL1, C3P1, F7, ITIH3, APOH, UGT2B10, ALDH4A1, HP, TF, FMO3, C2, ABCB11, TAT, ANG, C1R, LPA, ITIH4,
GJB1, CYP8B1, AMBP, ADH1B, HPN, ACO1, FTCD, OAF, F9, PRODH2, DPYS, LRP1, NAGLU, GLUD1, MTND4P20, CFHR3, H6PD, RP4-608O15.3, CYP4A22, SLC22A1, APCS, RGN, ASGR1, SNX33, CFI,
GYS2, C8B, UGT2B7, APOA5, NR1I2, HPD, FGA, SPARC, HAO1, ACSM2B, NID1, ADH6, C5, ADH4, ARG1, VTN, SERPIND1, CYP2E1, SERPINA5, HPR, GCKR, SERPING1, CYP2A6, C3, LSS

Gene set: Trisomy 13
